Organism: Homo sapiens
Source: Enrichr library Epigenomics Roadmap HM ChIP-seq
Set type: genes marked by a histone modification in a cell type, from ChIP-seq
Resource: http://www.roadmapepigenomics.org/

Genes (384):
ACOXL, ADAM20, ADAM32, ADCY7, ADRA2B, AFF2, AIFM1, ALOX15B, AMOT, ANPEP, APEX2, ARAF, ARHGAP36, ARHGAP39, ARHGAP6, ARHGAP8, ARMCX5, ARMCX5-GPRASP2, ART1, BAAT, BCOR, BEX4, BOLL, BRCC3, CACNA1B,
CADPS, CASK, CATSPER2, CBR1, CCDC160, CD99L2, CDC27, CDC50B, CDR1, CDYL2, CEACAM19, CHM, CHST7, CLDN23, CMTM1, CMYA5, CNKSR2, COX7B, CPA4, CSTF2, CT45A1, CT45A10, CT45A2, CT45A3, CT45A5,
CT45A6, CT45A7, CT45A8, CT45A9, CYP17A1, CYP2D6, CYP2D7, DACH2, DCAF12L1, DCAF12L2, DCAF4, DCAF4L1, DCAF4L2, DCAF8L1, DCAF8L2, DDX4, DEFB118, DEFB129, DEGS2, DGKK, DIO3, DKC1, DMRT2, DNASE1L1, DOCK11,
DOCK2, DQX1, DYNLT3, ECHDC2, EDA, EDNRB, ELF4, ELK1, ESX1, FAAH, FABP5, FABP5P3, FABP6, FAM181A, FAM199X, FAM47A, FAM47B, FAM47C, FAM47DP, FAM50A, FAM50B, FBXO39, FGF13, FMR1, FOXE1,
FOXP3, FOXR1, FSIP2, FTMT, FUNDC2, G6PD, GABRQ, GATM, GLS2, GNL3L, GPC3, GPR101, GPR50, GPRASP2, GSDMC, HCCS, HDAC6, HDGFL1, HLTF, HLX, HOXA4, HOXA5, HOXB6, HOXC13, HOXC4,
HOXC5, HOXC6, HOXD10, HSP90AB1, HSP90AB3P, HSPA2, IDS, IL36B, IRS4, IZUMO1, KBTBD13, KCNV2, KIF4A, KIF4B, KIR2DL1, KIR2DL2, KIR2DL3, KIR2DL4, KIR2DL5A, KIR2DL5B, KIR2DP1, KIR2DS1, KIR2DS2, KIR2DS3, KIR2DS4,
KIR2DS5, KIR3DL1, KIR3DL2, KIR3DL3, KIR3DP1, KIR3DS1, KLHL34, KRTAP7-1, L1TD1, LANCL3, LONRF3, LRG1, MAEL, MAGEA10, MAGEA11, MAGEA3, MAGEA4, MAGEA6, MAGEA8, MAGEA9, MAGEA9B, MAGEB1, MAGEB2, MAGEB4, MAP3K15,
MAP7D2, MBNL3, MEG3, MIR10B, MIR127, MIR196A1, MIR218-2, MIR339, MIR369, MIR409, MIR410, MIR411, MIR412, MIR485, MIR615, MIR668, MORC4, MORF4L2, MOV10L1, MPP1, MSL3, MSL3B, MSX2, MTCP1, MTRNR2L1,
MTRNR2L10, MTRNR2L11, MTRNR2L13, MTRNR2L2, MTRNR2L3, MTRNR2L4, MTRNR2L5, MTRNR2L7, MYF5, MYH14, MYL12A, MYL12B, N4BP3, NDN, NEUROD1, NKAP, NKAPL, NLRP4, NNAT, NOS3, NR0B1, NRK, NUDT10, NUDT11, NUDT13,
NUP62CL, OLIG1, OLIG2, OPHN1, OPN1SW, OR10H3, OR10H4, OR1F1, OR1F2P, OR2A12, OR2L13, OR2M2, OR2M3, OR2M5, OR2M7, OR2Z1, OTUD6A, PABPC1, PABPC3, PCDH19, PCDHA6, PCDHA8, PCDHGC4, PCSK1N, PDK3,
PDZD11, PDZD4, PEG10, PGK1, PGRMC1, PHF6, PHKA1, PHKA2, PIGA, PIM2, PLP2, PM20D1, POC5, POM121L12, POM121L2, PON3, POU3F4, POU5F1, POU5F1B, PPCS, PQBP1, PRAF2, PRSS38, PSMB7, PTCHD1,
RAB11FIP1, RAB33A, RAB37, RAP2C, RASSF10, RENBP, RHOXF1, RIBC2, RIMBP2, RNF130, RP2, RPA2, RPF1, RPS6KA3, RPS6KA6, SATL1, SCML2, SCT, SEL1L2, SGCE, SH3GL3, SHANK2, SHROOM4, SIRPB1, SIRPG,
SLC16A2, SLC22A15, SLC25A14, SLC2A9, SLC45A2, SLC9A6, SLFN12, SLFN12L, SMARCA1, SMC1B, SNORD61, SNX16, SP5, SPACA1, SPACA7, SPATA18, SPDYA, SPESP1, SRPX, SSX1, SSX2, SSX2B, SSX3, SSX4, SSX4B,
SSX5, SSX6P, SSX7, SSX8P, SSX9P, SUV39H1, SYT13, TAB3, TARM1, TBC1D21, TBC1D25, TBX3, TC2N, TDRD6, TDRD9, TEX11, TFDP1, TFDP3, TFE3, THNSL2, THOC2, TIMM17B, TKTL1, TMED11P, TMEM132B,
TMEM185A, TMEM47, TRIM60, TRIML2, TSIX, TSR2, TSSK6, TTC34, TXNRD1, UBE2A, UBQLN2, UGT1A3, UGT1A4, UGT1A5, UXT, VMA21, WDR13, WDR44, WNK3, XKR4, YY2, ZAR1, ZBTB33, ZC4H2, ZFP92,
ZIC3, ZMAT1, ZMYND12, ZNF280B, ZNF418, ZNF449, ZPBP2, ZXDA, ZXDB

Set: H3K9me3 Neurosphere Cultured Cells Ganglionic Eminence Derived
